Transcription factor: ZNF256 (zinc finger protein 256)
Species: Homo sapiens
Database: ChEA3 tissue library, skin
Content: genes co-expressed with the factor in samples of this tissue

Co-expressed genes (300):
RP11-299J3.6, RP11-26J3.4, RP11-50D9.4, RP11-831F12.4, RP4-785J1.1, PRMT5P1, RP11-175E9.2, MYO5BP3, RPL38P4, LA16C-360H6.2, RP11-91J3.1, NT5C1B, RP11-184B22.2, RP11-54O7.10, OVGP1, SPTLC1P5, DEFB109D, CTD-2057J6.2, RP11-59K5.1, OR7E43P, HAUS4P1, SNRPGP6, RP1-206D15.5, ASPDH, RPL39P34,
RP11-155G15.3, RP11-191L9.5, PRDX3P2, STRADBP1, SUMO2P5, RP11-71H17.1, RP11-727A23.1, RP11-108B14.1, AC016753.1, LSMEM1, GOLGA8EP, SETP9, RP11-367H5.8, CABLES2, DDX11L9, DYNLT3P1, RP11-24M17.3, RAB11AP1, RP11-761B3.1, CTD-2012J19.2, RP11-288C17.1, BTBD8, RP11-545E8.1, CTD-2315A10.1, RP11-62H7.3,
GSTA3, RPSAP6, AKR1B1P6, CTD-2193P3.1, PGAM4P1, SETP2, RP11-6C10.1, EIF5AP4, AC098824.6, RP5-1056L3.3, PACSIN1, MBLAC1, FTLP8, RP11-69L16.3, MT1XP1, KB-1562D12.2, RP11-386G11.11, RP11-690G19.4, RHPN2, RPSAP73, FAM194C, RP11-316J7.4, STK26, CTD-2228K2.2, PAH,
MAK16, VIT, CEBPZ, PTPRR, NPM1P2, GNAQP1, RP5-1061H20.3, COX17P1, TRBJ2-2P, HSPA4, MORF4L2P1, NAP1L5, ABCE1, FAUP1, FAM169A, METTL25, YTHDF2P1, TRIM80P, AL022578.1, RP11-1017G21.3, POLR3G, H1-6, SEPHS1P4, LRRN3, SINHCAF,
TLR5, KRT18P15, AC007562.1, RPS6KC1, KCNQ4, RP11-428L21.2, STPG3, FKBP6, ARHGAP19, WDCP, FAR1P1, STRBP, ATOH7, CTD-2528L19.4, HMGN1P35, SHLD3, LETM1P2, XRCC5, RP1-249H1.3, BNIP3P9, MSH2, AZIN1, DDX3P2, PPAT, CTD-2312P21.1,
RP11-95J11.1, RP11-20I23.3, EFL1, BNIP3P22, CRIP3, GMEB2, USP44, CTD-2561J22.2, OR7E26P, TRIML2, NR6A1, KRT18P40, TFAP2E, CTD-2192J16.24, TRIM71, RANP1, TAF5, RP11-420K14.1, LIN28A, UBA2, ZNF732, RP11-60E8.4, RP5-1155K23.4, HNRNPA1P1, RP11-589M4.2,
PRR25, PGAM1P10, WDR3, UBE2L4, PINX1, TSSK2, JARID2, PPIAP1, AMBRA1, MSH6, TRBJ2-3, L1TD1, RP11-378J18.6, RP11-973N13.5, TRMT112P3, RP11-242D8.3, GYG1P1, LIN28B, RGS7BP, RP11-556O9.3, HNRNPCP9, POLR1B, SPTLC1P2, TUNAR, KRT18P22,
RP11-927P21.11, RP11-74E24.2, RPL29P22, CTD-2347I17.1, AC092066.6, ZNF775, NLN, ACVR2B, ANKRD18CP, HSPA13, ZNF398, HAUS6, CECR2, SET, RP11-19G24.1, LRPPRC, G3BP1, HSD17B12, GRIK4, PTCHD4, SEPHS1, RP11-420K14.3, DTL, TRIM39, BEND3P1,
ZNF670, JADE1, ZNF589, TCEAL6, MARS2, CTB-147C22.3, KARS1P2, RP11-646D13.1, USP50, RP11-728C8.1, SALL4, SUPT16H, AC003006.7, HNRNPC, ZNF71, AC015977.5, RBBP4P3, IGF2BP3, RP11-63P12.2, ATP8A2, AMD1, RP11-3L10.3, HSPD1, NIPSNAP1, AC124312.1,
KBTBD8, CTD-2060C23.1, AGPAT5, DPPA4, KLKB1, LHFPL1, SMARCA5, KRT18P25, KRABD5, RASL11B, BOD1, AC109631.1, ASCC3, ZNF92, NUTM1, DNMT3B, RP5-882O7.4, ZNF695, NUP205, IPO7, NPM1, RP11-255A11.4, ZNF462, RP1-317E23.6, MB21D2,
IGF2BP1, KDM1A, GRID2, GDF9, UNC5D, MAML1, SYT1, DSTNP4, CD24, ST13P13, SAMD13, TSACC, RPL30P2, RP11-520P18.1, CAMKV, HTR7, RIMS4, PPIAP32, KCNG3, SUB1P1, SUMO2P6, MEX3C, WDHD1, CDH12P1, CDH12P3,
RP11-974F13, ZNF551, PIK3C2A, SEPTIN14P12, CTC-471J1.10, DHX15, CCDC28A-AS1, RFWD3, ZKSCAN2, N4BP3, RP11-305O4.2, RECQL, CTD-2501B8.5, SOD1P3, G3BP2, FZD5, IPO5, HIC2, NMRK2, OOSP1P2, YBX2, H2BC14, OTX2, BUB1B, B3GALT1
